Organism: Mus musculus
Source: Gene Ontology annotations
Aspect: biological process
Evidence codes: IEA electronic annotation; IMP mutant phenotype; ISO sequence orthology; ISS sequence or structural similarity; NAS non-traceable author statement

Genes annotated directly (6):
- Prrc2b (proline-rich coiled-coil 2B): involved in, ISS; ISO
- Prrc2a (proline-rich coiled-coil 2A): involved in, IEA; ISO
- Piwil1 (piwi-like RNA-mediated gene silencing 1): involved in, NAS PMID:16938833
- Dhx9 (DExH-box helicase 9): involved in, ISS; ISO
- Zfp385a (zinc finger protein 385A): acts upstream of or within, IMP (has input Cebpa) PMID:18418387
- Prrc2c (proline-rich coiled-coil 2C): involved in, IEA; ISO

Further genes annotated to more specific terms (40):
- Akt2 (Akt serine/threonine kinase 2)
- Alkbh3 (alkB homolog 3, alpha-ketoglutarate-dependent dioxygenase)
- Cnbp (cellular nucleic acid binding protein)
- Cpeb1
- Cpeb2
- Cpeb3
- Cpeb4
- Csde1 (cold shock domain containing E1, RNA binding)
- Dap (death-associated protein)
- Dapl1 (death associated protein-like 1)
- Dhx36 (DEAH-box helicase 36)
- Eef2
- Eif2ak2
- Eif2ak4
- Fmr1 (fragile X messenger ribonucleoprotein 1)
- Habp4 (hyaluronic acid binding protein 4)
- Hhex (hematopoietically expressed homeobox)
- Hnrnpd (heterogeneous nuclear ribonucleoprotein D)
- Hnrnpu (heterogeneous nuclear ribonucleoprotein U)
- Htatip2 (HIV-1 Tat interactive protein 2)
- Igf2bp1 (insulin-like growth factor 2 mRNA binding protein 1)
- Impact (impact, RWD domain protein)
- Lin28a (lin-28 homolog A)
- Mettl3 (methyltransferase 3, N6-adenosine-methyltransferase complex catalytic subunit)
- Nck1 (non-catalytic region of tyrosine kinase adaptor protein 1)
- Nmnat2 (nicotinamide nucleotide adenylyltransferase 2)
- Npm1 (nucleophosmin 1)
- Paip1 (polyadenylate binding protein-interacting protein 1)
- Parp16 (poly (ADP-ribose) polymerase family, member 16)
- Piwil2 (piwi-like RNA-mediated gene silencing 2)
- Pkm (pyruvate kinase, muscle)
- Pkp1 (plakophilin 1)
- Rbm24 (RNA binding motif protein 24)
- Rpl13a (ribosomal protein L13A)
- Serbp1 (serpine1 mRNA binding protein 1)
- Sh3bgrl (SH3-binding domain glutamic acid-rich protein like)
- Syncrip
- Unk (unkempt family zinc finger)
- Ybx1 (Y box protein 1)
- Ythdf2 (YTH N6-methyladenosine RNA binding protein 2)

GO term: regulation of cytoplasmic translation
Any process that modulates the frequency, rate or extent of cytoplasmic translation.
Identifier: GO:2000765
Parent terms: is a regulation of translation
Regulates: regulates cytoplasmic translation
Child terms with annotated genes: regulation of cytoplasmic translational initiation (10); regulation of cytoplasmic translation in response to stress (2); negative regulation of cytoplasmic translation (16); positive regulation of cytoplasmic translation (16)
